phosphatidylcholine floppase activity
Sus scrofa, Gene Ontology annotations

Catalysis of the movement of phosphatidylcholine from the cytosolic to the exoplasmic leaflet of a membrane, using energy from the hydrolysis of ATP.

Identifier: GO:0090554
Synonyms: phosphatidylcholine floppase activity (cytosolic to exoplasmic leaflet)
Parent terms: is a phosphatidylcholine intramembrane carrier activity; is a floppase activity
Aspect: molecular function
Evidence codes: IBA biological aspect of ancestor; IEA electronic annotation

Genes annotated directly (7):
- ABCB1 (ATP-binding cassette, sub-family B (MDR/TAP), member 1): enables, IBA
- ABCA7 (ATP binding cassette subfamily A member 7): enables, IBA; IEA
- A0A287AE00: enables, IBA
- I3LV60: enables, IBA
- ABCA1 (ATP binding cassette subfamily A member 1): enables, IBA; IEA
- ATP8B1 (ATPase phospholipid transporting 8B1): enables, IEA
- ABCG1 (ATP binding cassette subfamily G member 1): enables, IEA
